Organism: Homo sapiens
Source: MSigDB 2026.2.Hs, Human Phenotype Ontology

Members (6):
- ALDH5A1 (aldehyde dehydrogenase 5 family member A1)
- USP53 (ubiquitin specific peptidase 53)
- ABAT (4-aminobutyrate aminotransferase)
- MPO (myeloperoxidase)
- PLAU (plasminogen activator, urokinase)
- APP (amyloid beta precursor protein)

Set: HP_ABNORMAL_CIRCULATING_GABA_CONCENTRATION
Abnormal circulating GABA concentration. Any deviation from the normal concentration of gamma-aminobutyric acid in the blood circulation. []
Exact source: HP:0034025
